Organism: Mus musculus (genes given as human orthologs)
Source: Harmonizome dataset MPO Gene-Phenotype Associations
Set type: phenotype
Association: gene-phenotype associations from phenotyping studies of knockout mice
Measurement: association by various assays depending on phenotype

Genes (28):
ACAN, ACP2, ARPC2, BUB1B, CHD2, CISD2, CLEC3B, CLP1, COL10A1, COL5A2, DLL3, HAPLN1, HIP1, KIF1B, MBNL2, MMP14, NEU1, NFIX, NSUN2, PITX2, RUNX3, SH3PXD2B, SIRT6, SMS, SQSTM1,
THBS1, TP53, UNCX

Set: lordosis
Abnormally increased cuvature (anterior concavity) of the lumbar or cervical spine. (Human Phenotype Ontology, HP_0003307)
Link: http://www.informatics.jax.org/searches/Phat.cgi?id=MP:0000162
